Organism: Mus musculus
Source: CellMarker 2.0
Tissue: Skeletal muscle
Condition: normal

Marker genes (5):
- Klra8 (killer cell lectin-like receptor, subfamily A, member 8): experiment (PMID 35377804)
- Klre1 (killer cell lectin-like receptor family E member 1): experiment (PMID 35377804)
- Gzma (granzyme A): experiment (PMID 33244879)
- Ncr1 (natural cytotoxicity triggering receptor 1): experiment (PMID 35377804)
- Nkg7 (natural killer cell group 7 sequence): experiment (PMID 35377804)

Cell type: Natural killer cell, Skeletal muscle
Cell Ontology: CL:0000623
Papers: Single-cell RNA sequencing and lipidomics reveal cell and lipid dynamics of fat infiltration in skeletal muscle. Journal of cachexia, sarcopenia and muscle 2020 (PMID 33244879) | Neutrophil and natural killer cell imbalances prevent muscle stem cell-mediated regeneration following murine volumetric muscle loss. Proceedings of the National Academy of Sciences of the United States of America 2022 (PMID 35377804)
